Ichneumia albicauda: curated Gene Ontology annotations
Source: UniProt-GOA
Evidence codes: ISS sequence or structural similarity

mitochondrial inner membrane (cellular component, GO:0005743)
- MT-CYB (Cytochrome b): located in, ISS
